Gene list: germ-line stem cell division (GO:0042078)
Species: Drosophila melanogaster
Database: FlyEnrichr library GO Biological Process GeneRIF
Set type: genes linked to the term through PubMed papers that mention both

Genes (13):
- CHES-1-like (Checkpoint suppressor 1-like)
- Rbf (Retinoblastoma-family protein)
- aub (aubergine)
- Gcn5 (Gcn5 acetyltransferase)
- Arp1 (Actin-related protein 1)
- Klp10A (Kinesin-like protein at 10A)
- kay (kayak)
- osk (oskar)
- piwi (P-element induced wimpy testis)
- dpp (decapentaplegic)
- Wnt4 (Wnt oncogene analog 4)
- nanos (nanos)
- Cbl (Cbl proto-oncogene)
